# MHC class I protein binding

Organism: Danio rerio
Source: Gene Ontology annotations
Aspect: molecular function
Evidence codes: IEA electronic annotation

Binding to a major histocompatibility complex class I molecule; a set of molecules displayed on cell surfaces that are responsible for lymphocyte recognition and antigen presentation.

Genes annotated directly (1):
- cd8b (cd8 beta): enables, IEA

Identifier: GO:0042288
Synonyms: major histocompatibility complex class I binding
Parent terms: is a MHC protein binding
